Organism: Mus musculus
Source: Gene Ontology annotations
Aspect: cellular component
Evidence codes: IBA biological aspect of ancestor; IDA direct assay; IEA electronic annotation; ISO sequence orthology; ISS sequence or structural similarity; NAS non-traceable author statement

Genes annotated directly (67):
- Abi2 (abl interactor 2): is active in, IDA PMID:15572692 | located in, IEA
- Abi3 (ABI family member 3): located in, ISS; ISS (existence overlaps negative regulation of actin filament polymerization; part of hippocampal neuron); ISS (part of hippocampal neuron); ISS (part of hippocampal neuron; existence overlaps long-term synaptic potentiation)
- Abl2 (ABL proto-oncogene 2, non-receptor tyrosine kinase): located in, IDA (part of hippocampal neuron) PMID:23365224
- Adora1 (adenosine A1 receptor): located in, IDA PMID:24259587
- Als2 (alsin Rho guanine nucleotide exchange factor): located in, IDA (part of CNS neuron (sensu Vertebrata); part of hippocampus) PMID:17093100
- Arc (activity regulated cytoskeletal-associated protein): located in, IDA PMID:31151856; IEA
- Arfgef2 (ARF guanine nucleotide exchange factor 2): located in, ISS; ISO; IEA
- Arhgap44 (Rho GTPase activating protein 44): is active in, IBA | located in, IDA (part of hippocampal neuron) PMID:24352656; IEA
- Asap1 (ArfGAP with SH3 domain, ankyrin repeat and PH domain1): located in, IDA (part of neuron) PMID:23050017
- Asic2 (acid-sensing ion channel 2): located in, IDA PMID:19571134
- Bloc1s6 (biogenesis of lysosomal organelles complex-1, subunit 6, pallidin): is active in, IDA PMID:23750231
- Cd3e (CD3 antigen, epsilon polypeptide): located in, IDA (part of Purkinje cell; part of cerebellar cortex) PMID:17502348
- Cdk5r1 (cyclin dependent kinase 5, regulatory subunit 1): located in, ISS; ISO
- Cdkl5 (cyclin dependent kinase like 5): is active in, IDA PMID:22922712
- Cnih2 (cornichon family AMPA receptor auxiliary protein 2): located in, IDA PMID:21172611; IEA
- Cttnbp2 (cortactin binding protein 2): located in, IDA PMID:23015759; IEA
- Cyth2 (cytohesin 2): is active in, IDA PMID:30151872
- Dgki (diacylglycerol kinase, iota): located in, IEA; ISO PMID:21119615
- Dip2a (disco interacting protein 2 homolog A): located in, IDA PMID:31600191; IEA
- Dlg3 (discs large MAGUK scaffold protein 3): located in, ISS; ISO
- Dlg4 (discs large MAGUK scaffold protein 4): located in, IDA (part of hippocampal neuron) PMID:24464040; ISS; IEA; ISO
- Dock10 (dedicator of cytokinesis 10): located in, IDA PMID:25851601; IEA
- Drd1 (dopamine receptor D1): located in, IDA PMID:25865831; ISO
- Dtnbp1 (dystrobrevin binding protein 1): located in, IDA PMID:16980328; ISO
- Fbxo2 (F-box protein 2): located in, IDA (part of CNS neuron (sensu Vertebrata); part of hippocampus) PMID:15809437
- Fcgr2b (Fc receptor, IgG, low affinity IIb): located in, IDA (part of Purkinje cell; part of cerebellar cortex) PMID:17502348
- Fmr1 (fragile X messenger ribonucleoprotein 1): located in, IDA PMID:16631377; IDA PMID:18539120; ISS; IEA; 1 more
- Frmpd4 (FERM and PDZ domain containing 4): is active in, IBA | located in, ISS; IEA; ISO
- Fxr1 (FMR1 autosomal homolog 1): located in, IDA PMID:22022532; IEA
- Gabrg2 (gamma-aminobutyric acid type A receptor, subunit gamma 2): is active in, ISO
- Gipc1 (GIPC PDZ domain containing family, member 1): located in, IDA PMID:16819522
- Gphn (gephyrin): is active in, ISO
- Gria1 (glutamate receptor, ionotropic, AMPA1 (alpha 1)): is active in, IBA | located in, IDA PMID:21172611; IDA (part of CNS neuron (sensu Vertebrata)) PMID:24259587; IEA; ISO
- Grid2 (glutamate receptor, ionotropic, delta 2): is active in, IBA | located in, IDA PMID:15207857
- Grid2ip (glutamate receptor, ionotropic, delta 2 (Grid2) interacting protein 1): located in, IDA PMID:16168524; IEA
- Grin1 (glutamate receptor, ionotropic, NMDA1 (zeta 1)): located in, IDA PMID:15663482; ISO; IEA
- Grin2a (glutamate receptor, ionotropic, NMDA2A (epsilon 1)): located in, IEA; ISO; ISO PMID:16221859
- Grm3 (glutamate receptor, metabotropic 3): located in, IDA PMID:11591452
- Hip1r (huntingtin interacting protein 1 related): located in, ISS PMID:12650982
- Itgb1 (integrin beta 1 (fibronectin receptor beta)): located in, IDA PMID:22357865
- Kcnd2 (potassium voltage-gated channel, Shal-related family, member 2): is active in, IBA | located in, IDA (part of CNS neuron (sensu Vertebrata); part of hippocampus CA1) PMID:21943606; IEA; ISO
- Kcnn2 (potassium intermediate/small conductance calcium-activated channel, subfamily N, member 2): is active in, IBA | located in, IDA (part of cerebellar cortex) PMID:17347645; ISO
- Lrrc4 (leucine rich repeat containing 4): located in, IDA (part of brain) PMID:16980967
- Lzts1 (leucine zipper, putative tumor suppressor 1): is active in, IBA | located in, IEA; ISO
- Lzts3 (leucine zipper, putative tumor suppressor family member 3): is active in, IBA | located in, IEA; ISO
- Mpp2 (membrane protein, palmitoylated 2 (MAGUK p55 subfamily member 2)): located in, IDA PMID:26880549
- Myh10 (myosin, heavy polypeptide 10, non-muscle): located in, IDA (part of Purkinje cell; part of cerebellum Purkinje cell layer) PMID:16481398
- Myl7 (myosin, light polypeptide 7, regulatory): located in, IDA PMID:15663482
- Neurl1a (neuralized E3 ubiquitin protein ligase 1A): located in, IDA PMID:22153079
- Nlgn1 (neuroligin 1): located in, ISS (part of hippocampal neuron); ISO
- Nr1d1 (nuclear receptor subfamily 1, group D, member 1): located in, IDA PMID:21874017; IEA
- Ophn1 (oligophrenin 1): is active in, IBA | located in, IDA PMID:21874017; IEA
- Pde4b (phosphodiesterase 4B, cAMP specific): located in, IDA PMID:18983980
- Ppp1r9a (protein phosphatase 1, regulatory subunit 9A): located in, IDA PMID:15996550; ISO
- Prkar2b (protein kinase, cAMP dependent regulatory, type II beta): located in, IDA (part of hippocampal neuron) PMID:24464040
- Psd (pleckstrin and Sec7 domain containing): located in, IDA (part of hippocampal neuron) PMID:24261326
- Ptpro (protein tyrosine phosphatase receptor type O): located in, IDA PMID:19924828
- Rgs14 (regulator of G-protein signaling 14): located in, IDA PMID:20837545; IEA
- Sez6 (seizure related gene 6): is active in, IBA | located in, IDA PMID:18031681
- Shank1 (SH3 and multiple ankyrin repeat domains 1): is active in, IBA | located in, IDA PMID:15207857; ISO; IEA
- Shank2 (SH3 and multiple ankyrin repeat domains 2): located in, IDA PMID:15207857; IEA | part of, IDA PMID:15207857
- Shank3 (SH3 and multiple ankyrin repeat domains 3): is active in, IBA | located in, IEA
- Sipa1l1 (signal-induced proliferation-associated 1 like 1): located in, ISS; ISO
- Snx1 (sorting nexin 1): located in, IDA (part of hippocampal neuron) PMID:24261326
- Srgap2 (SLIT-ROBO Rho GTPase activating protein 2): is active in, IDA PMID:27373832; IBA | located in, IEA
- Synpo (synaptopodin): located in, NAS PMID:15841212; IEA
- Tanc2 (tetratricopeptide repeat, ankyrin repeat and coiled-coil containing 2): is active in, IBA | located in, ISS; IEA; ISO

Genes annotated directly: located in, ISO; IEA (24):
- Arf4 (ARF GTPase 4)
- Atp1a2 (ATPase, Na+/K+ transporting, alpha 2 polypeptide)
- Cfl1 (cofilin 1, non-muscle)
- Cryab (crystallin, alpha B)
- Drd2 (dopamine receptor D2)
- Dvl1 (dishevelled segment polarity protein 1)
- Eef2k (eukaryotic elongation factor-2 kinase)
- Epha4 (Eph receptor A4)
- Ephb2 (Eph receptor B2)
- Gabbr1 (gamma-aminobutyric acid type B receptor subunit 1)
- Hspa8 (heat shock protein family A (Hsp70) member 8)
- Itpka (inositol 1,4,5-trisphosphate 3-kinase A)
- Itsn1 (intersectin 1 (SH3 domain protein 1A))
- Kcnj2 (potassium inwardly-rectifying channel, subfamily J, member 2)
- Lama2 (laminin, alpha 2)
- Lpar1 (lysophosphatidic acid receptor 1)
- Mt3 (metallothionein 3)
- Mtmr2 (myotubularin related protein 2)
- Negr1 (neuronal growth regulator 1)
- Ntsr1 (neurotensin receptor 1)
- P2rx6 (purinergic receptor P2X, ligand-gated ion channel, 6)
- Ppp1ca (protein phosphatase 1 catalytic subunit alpha)
- Ppp1cc (protein phosphatase 1 catalytic subunit gamma)
- Zfp804a (zinc finger protein 804A)

Genes annotated directly: located in, ISO (65):
Abi3bp Actn1 Adam10 Add1 Adrb2 Apbb1 Arhgap33 Arpc2 Arrb1 Arrb2 Asic1 Baiap2 Cald1 Canx Capzb Chrna7 Cnn3 Comt Ctnnd1 Cyfip1 Cyp19a1 Dbn1 Dlgap2 Dlgap3 Dnajb1
Dnm3 Dock4 Drd4 Drd5 Fus Grin2b Grip1 Grk2 Grk3 Grm1 Grm5 Gsk3b Hnrnpk Marcks Mob4 Mylk2 Myo5b Ncoa2 Nr3c1 Numb Opcml P2rx2 P2rx3 P2rx4 Pdyn
Pgr Pick1 Ppp1r2 Ptprz1 Rapgef4 Rgs10 Slc1a1 Slc1a2 Slc1a3 Slc8a1 Slc8a2 Syne1 Syt11 Tiam1 Zmynd8

Genes annotated directly: located in, IEA; ISO (13):
- Strn4 (striatin, calmodulin binding protein 4)
- Homer1 (homer scaffolding protein 1)
- Palmd (palmdelphin)
- Lrrc7 (leucine rich repeat containing 7)
- Igf2bp1 (insulin-like growth factor 2 mRNA binding protein 1)
- Cttn (cortactin)
- Ppp3ca (protein phosphatase 3, catalytic subunit, alpha isoform)
- Ppp1r9b (protein phosphatase 1, regulatory subunit 9B)
- Strn (striatin, calmodulin binding protein)
- Rph3a (rabphilin 3A)
- Slc8a3 (solute carrier family 8 (sodium/calcium exchanger), member 3)
- Stx4a (syntaxin 4A (placental))
- Pten (phosphatase and tensin homolog)

Genes annotated directly: located in, IEA (26):
- Abhd17a (abhydrolase domain containing 17A)
- Abhd17b (abhydrolase domain containing 17B)
- Abhd17c (abhydrolase domain containing 17C)
- Abr (active BCR-related gene)
- Adgrb1 (adhesion G protein-coupled receptor B1)
- Anks1b (ankyrin repeat and sterile alpha motif domain containing 1B)
- Arhgap32 (Rho GTPase activating protein 32)
- Bcr (BCR activator of RhoGEF and GTPase)
- Cpeb4 (cytoplasmic polyadenylation element binding protein 4)
- Cpt1c (carnitine palmitoyltransferase 1c)
- Espn (espin)
- Farp1 (FERM, ARH/RhoGEF and pleckstrin domain protein 1)
- Gpm6a (glycoprotein m6a)
- Hap1 (huntingtin-associated protein 1)
- Iqsec2 (IQ motif and Sec7 domain 2)
- Kif3b (kinesin family member 3B)
- Map1b (microtubule-associated protein 1B)
- Ngfr (nerve growth factor receptor (TNFR superfamily, member 16))
- Nlgn2 (neuroligin 2)
- Nlgn4l (neuroligin 4-like)
- Nos1 (nitric oxide synthase 1, neuronal)
- Nrgn (neurogranin)
- Palm (paralemmin)
- Prrt2 (proline-rich transmembrane protein 2)
- Septin11 (septin 11)
- Sorcs2 (sortilin-related VPS10 domain containing receptor 2)

Genes annotated directly: is active in, IBA | located in, ISO (8):
- Kcna4 (potassium voltage-gated channel, shaker-related subfamily, member 4)
- Rhoa (ras homolog family member A)
- Apba1 (amyloid beta precursor protein binding family A member 1)
- Gria2 (glutamate receptor, ionotropic, AMPA2 (alpha 2))
- Gria4 (glutamate receptor, ionotropic, AMPA4 (alpha 4))
- Gria3 (glutamate receptor, ionotropic, AMPA3 (alpha 3))
- Akap5 (A kinase anchor protein 5)
- Ntrk2 (neurotrophic tyrosine kinase, receptor, type 2)

Genes annotated directly: is active in, IBA (5):
- Apba2 (amyloid beta precursor protein binding family A member 2)
- Apba3 (amyloid beta precursor protein binding family A member 3)
- Grid1 (glutamate receptor, ionotropic, delta 1)
- Kcnd1 (potassium voltage-gated channel, Shal-related family, member 1)
- Kcnd3 (potassium voltage-gated channel, Shal-related family, member 3)

Genes annotated directly: located in, ISS; IEA; ISO (7):
- Camk2a (calcium/calmodulin-dependent protein kinase II alpha)
- Tenm2 (teneurin transmembrane protein 2)
- Syndig1 (synapse differentiation inducing 1)
- Ptchd1 (patched domain containing 1)
- Pdlim4 (PDZ and LIM domain 4)
- Cript (cysteine-rich PDZ-binding protein)
- Ppfia2 (protein tyrosine phosphatase, receptor type, f polypeptide (PTPRF), interacting protein (liprin), alpha 2)

Genes annotated directly: is active in, IEA; ISO (4):
- Gabra1 (gamma-aminobutyric acid type A receptor subunit alpha 1)
- Gabrb2 (gamma-aminobutyric acid type A receptor subunit beta 2)
- Gabrb3 (GABRB3, gamma-aminobutyric acid type A receptor subunit beta 3)
- Zdhhc12 (zinc finger, DHHC domain containing 12)

Further genes annotated to more specific terms (30):
Icam5, Sri, Trpv1, Aplp2, Shisa7, Gper1, Cacna1s, Oprd1, Atp2b2, Ppp1r1b, Itga8, Nsf, Tacr3, Shisa8, Clcn2, Kcnc3, Oprm1, Clstn1, Atp1a3, Rgs7bp, Dagla, Atp6ap2, Ppfia1, Slc9a5, Atp2b1,
Shisa6, Lrrc4c, Hpca, Shisa9, Ddn

GO term: dendritic spine
A small, membranous protrusion from a dendrite that forms a postsynaptic compartment, typically receiving input from a single presynapse. They function as partially isolated biochemical and an electrical compartments. Spine morphology is variable:they can be thin, stubby, mushroom, or branched, with a continuum of intermediate morphologies. They typically terminate in a bulb shape, linked to the dendritic shaft by a restriction. Spine remodeling is though to be involved in synaptic plasticity.
Identifier: GO:0043197
Synonyms: dendrite spine
Parent terms: is a neuron spine; is a postsynapse; part of dendrite
Child terms with annotated genes: dendritic spine membrane (23); dendritic spine neck (10); dendritic spine head (18); dendritic spine cytoplasm (3); spine apparatus (9)
